intrinsic component of the cytoplasmic side of the plasma membrane
Homo sapiens, Harmonizome dataset COMPARTMENTS Curated Protein Localization Evidence Scores

The component of a plasma membrane consisting of gene products and protein complexes that have some covalently attached part (e.g. peptide sequence or GPI anchor) which is embedded in the cytoplasmic side of the plasma membrane only. (Gene Ontology, GO_0031235)

Set type: cellular component
Association: protein-cellular component associations by integrating evidence from manual literature curation
Measurement: association by literature curation

Genes (14):
MIEN1, NPHS2, SPTB, RASA3, SPTA1, RASAL2, RASAL3, RASAL1, NF1, DAB2IP, RASA4, RASA2, RASA1, SYNGAP1
